Oncopeltus fasciatus: curated Gene Ontology annotations
Source: UniProt-GOA
Evidence codes: HDA high-throughput direct assay; ISS sequence or structural similarity

extracellular region (cellular component, GO:0005576)
- P86585 (Tachykinin-related peptide 4): located in, HDA PMID:19084564
- P86583 (Tachykinin-related peptide 2): located in, HDA PMID:19084564
- P86586 (Tachykinin-related peptide 5): located in, HDA PMID:19084564
- P86581 (Tachykinin-related peptide 6): located in, HDA PMID:19084564
- P86584 (Tachykinin-related peptide 3): located in, HDA PMID:19084564
- P86582 (Tachykinin-related peptide 1): located in, HDA PMID:19084564
- P86553 (Allatotropin-related peptide): located in, ISS

mitochondrial inner membrane (cellular component, GO:0005743)
- COII (Cytochrome c oxidase subunit 2): located in, ISS

cytochrome-c oxidase activity (molecular function, GO:0004129)
- COII: enables, ISS
